Organism: Homo sapiens
Source: Harmonizome
Gene-disease associations curated from genetic association studies

cardiovascular disease; fibrinogen: FGB
  disease cluster belonging to disease group cardiovascular (Genetic Association Database)
diabetes insipidus, neurogenic: AVP
intervertebral disk degeneration: ACAN
generalized epilepsy: SCN1A
  disease cluster belonging to disease group other (Genetic Association Database)
diabetes complications: AGER, LTA, PGM3, TNF
critical illness; delirium: APOE
  disease cluster belonging to disease group unknown (Genetic Association Database)
suicide, attempted: KIAA1549L, TMEM132C
  The unsuccessful attempt to kill oneself. (Experimental Factor Ontology, EFO_0004321)
photosensitivity disorders: MC1R
dermatitis, allergic contact; dermatitis, occupational: GSTM1, GSTT1, IL4, TNF
  disease cluster belonging to disease group immune (Genetic Association Database)
major psychoses: DRD4
  disease cluster belonging to disease group psych (Genetic Association Database)
cerebrovascular disorders;: CD14
epilepsy; fragile x syndrome: BDNF
  disease cluster belonging to disease group neurological (Genetic Association Database)
occupational exposure in lumbar disc degeneration: MMP3, VDR
  disease cluster belonging to disease group other (Genetic Association Database)
epilepsy; syndrome: KCNQ2
  A brain disease that is characterized by the occurrance of at least two unprovoked seizures resulting from a persistent epileptogenic abnormality of the brain that is able to spontaneously generate paroxysmal activity and typically manifested by sudden brief episodes of altered or diminished consciousness, involuntary movements, or convulsions. (Human Disease Ontology, DOID_1826)
hypoxia: ACE, HIF1A, SDHB, SDHC, SDHD
  reduced oxygenation of body tissues resulting in the decreased pressure of this component of body gases; commonly due to hypoxemia (Mammalian Phenotype Ontology, MP_0005039)
cone-rod dystrophy; retinitis pigmentosa: ABCA4
  disease cluster belonging to disease group vision (Genetic Association Database)
hemochromatosis; liver cirrhosis: AGT, HFE, TGFB1
  disease cluster belonging to disease group hematological (Genetic Association Database)
asthma; hiv disease progression: CCR2, CCR5, CXCR4
  disease cluster belonging to disease group immune (Genetic Association Database)
igf-i: IGF1
cardiovascular diseases; macular degeneration: APOE
  disease cluster belonging to disease group cardiovascular (Genetic Association Database)
hepatitis c, chronic; viremia: IL10, IL1A, IL1B, TGFB1, TNF
  disease cluster belonging to disease group infection (Genetic Association Database)
carotid artery stenosis; carotid stenosis; disease progression: F5
  disease cluster belonging to disease group cardiovascular (Genetic Association Database)
cholestasis, intrahepatic: ABCB11
alcohol abuse; impulse control disorder: DRD3
  disease cluster belonging to disease group chemdependency (Genetic Association Database)
cardiovascular diseases; hemochromatosis: HFE
  disease cluster belonging to disease group cardiovascular (Genetic Association Database)
methotrexate toxicity: CBS, MTHFR, MTR, MTRR, NOS3
  disease cluster belonging to disease group pharmacogenomic (Genetic Association Database)
hemochromatosis; infertility, male: HFE
  disease cluster belonging to disease group hematological (Genetic Association Database)
brain injuries; memory disorders: APOE, DRD2
  disease cluster belonging to disease group neurological (Genetic Association Database)
candidiasis, cutaneous; cutaneous candidiasis; tinea versicolor: APOE
  disease cluster belonging to disease group unknown (Genetic Association Database)
disorders; premenstrual syndrome: SLC6A4
  disease cluster belonging to disease group unknown (Genetic Association Database)

Collection: GAD Gene-Disease Associations
